# positive regulation of organelle assembly

Organism: Danio rerio
Source: Gene Ontology annotations
Aspect: biological process
Evidence codes: IEA electronic annotation

Any process that activates or increases the frequency, rate or extent of organelle assembly.

Genes annotated directly (1):
- cep120 (centrosomal protein 120): involved in, IEA

Further genes annotated to more specific terms (17):
- ppp1r35 (protein phosphatase 1, regulatory subunit 35)
- tapt1a (transmembrane anterior posterior transformation 1a)
- snx30 (sorting nexin family member 30)
- sass6 (SAS-6 centriolar assembly protein)
- pan3 (poly(A) specific ribonuclease subunit PAN3)
- pan2 (poly(A) specific ribonuclease subunit PAN2)
- entr1 (endosome associated trafficking regulator 1)
- cnot1 (CCR4-NOT transcription complex, subunit 1)
- tapt1b (transmembrane anterior posterior transformation 1b)
- bicd2b (BICD cargo adaptor 2b)
- rab3gap1 (RAB3 GTPase activating protein subunit 1)
- stil (STIL centriolar assembly protein)
- wdr45 (WD repeat domain 45)
- rabl3 (RAB, member of RAS oncogene family-like 3)
- zmynd10 (zinc finger, MYND-type containing 10)
- plk4 (polo-like kinase 4 (Drosophila))
- tmem216 (transmembrane protein 216)

Identifier: GO:1902117
Synonyms: up regulation of organelle assembly; up-regulation of organelle assembly; upregulation of organelle assembly
Parent terms: is a positive regulation of organelle organization; is a positive regulation of cellular component biogenesis; is a regulation of organelle assembly
Regulates: positively regulates organelle assembly
Child terms with annotated genes: positive regulation of cytoplasmic mRNA processing body assembly (3); positive regulation of cilium assembly (8); positive regulation of centriole replication (4); positive regulation of spindle assembly (2); positive regulation of autophagosome assembly (3)
